Gene list: flnb
Organism: Homo sapiens
Source: Harmonizome dataset GeneRIF Biological Term Annotations
Set type: biological term
Association: gene-biological term associations from literature-supported statements describing functions of genes
Measurement: association by literature curation
filamin B, beta. This gene encodes a member of the filamin family. The encoded protein interacts with glycoprotein Ib alpha as part of the process to repair vascular injuries. The platelet glycoprotein Ib complex includes glycoprotein Ib alpha, and it binds the actin cytoskeleton. Mutations in this gene have been found in several conditions: atelosteogenesis type 1 and type 3; boomerang dysplasia; autosomal dominant Larsen syndrome; and spondylocarpotarsal synostosis syndrome. Multiple alternatively spliced transcript variants that encode different protein isoforms have been described for this gene. [provided by RefSeq, Nov 2009] (NCBI Entrez Gene Database, 2317)

Genes (8):
FLNB, HIC1, PRKCA, SBF2, HDAC7, VEGFA, ZNF189, ARHGAP24
